# establishment of epithelial cell polarity

Organism: Bos taurus
Source: Gene Ontology annotations
Aspect: biological process
Evidence codes: IBA biological aspect of ancestor; IEA electronic annotation

The specification and formation of anisotropic intracellular organization of an epithelial cell.

Genes annotated directly (1):
- SIPA1L3 (signal induced proliferation associated 1 like 3): involved in, IBA; IEA

Genes annotated directly: involved in, IEA (4):
- FBF1 (Fas binding factor 1)
- FERMT1 (FERM domain containing kindlin 1)
- FRMD4A (FERM domain containing 4A)
- FRMD4B (FERM domain containing 4B)

Further genes annotated to more specific terms (8):
- MYO9A (myosin IXA)
- MSN (moesin)
- RHOA (ras homolog family member A)
- CDC42 (cell division cycle 42)
- SYNE4 (spectrin repeat containing nuclear envelope family member 4)
- MYO18A (myosin XVIIIA)
- SH3BP1 (SH3 domain binding protein 1)
- NHERF1 (NHERF family PDZ scaffold protein 1)

Identifier: GO:0090162
Parent terms: is a establishment of cell polarity
Child terms with annotated genes: establishment of epithelial cell apical/basal polarity (7); asymmetric Golgi ribbon formation (1)
